Organism: Homo sapiens
Source: Enrichr library DSigDB
Set type: genes related to a drug: targets, kinase assay hits, perturbation signatures and literature links
Resource: http://tanlab.ucdenver.edu/DSigDB/DSigDBv1.0/

Genes (28):
- ATXN2 (ataxin 2)
- BLM (BLM RecQ like helicase)
- CBFB (core-binding factor subunit beta)
- CCL2 (C-C motif chemokine ligand 2)
- CCL3 (C-C motif chemokine ligand 3)
- CCL4 (C-C motif chemokine ligand 4)
- CCL5 (C-C motif chemokine ligand 5)
- CXCL8 (C-X-C motif chemokine ligand 8)
- CYP1A2 (cytochrome P450 family 1 subfamily A member 2)
- CYP2C19 (cytochrome P450 family 2 subfamily C member 19)
- CYP2D6 (cytochrome P450 family 2 subfamily D member 6 (gene/pseudogene))
- CYP3A4 (cytochrome P450 family 3 subfamily A member 4)
- EHMT2 (euchromatic histone lysine methyltransferase 2)
- GAPDH (glyceraldehyde-3-phosphate dehydrogenase)
- GNAI1 (G protein subunit alpha i1)
- IL6R (interleukin 6 receptor)
- KMT2A (lysine methyltransferase 2A)
- MAPT (microtubule associated protein tau)
- MEN1 (menin 1)
- POLK (DNA polymerase kappa)
- RECQL (RecQ like helicase)
- RGS12 (regulator of G protein signaling 12)
- RUNX1 (RUNX family transcription factor 1)
- TDP1 (tyrosyl-DNA phosphodiesterase 1)
- THRB (thyroid hormone receptor beta)
- USP1 (ubiquitin specific peptidase 1)
- VDR (vitamin D receptor)
- VEGFA (vascular endothelial growth factor A)

Set: PROPIDIUM CTD 00006632
